Organism: Homo sapiens
Source: Enrichr library Virus-Host PPI P-HIPSTer 2020
Set type: human proteins that interact, or are predicted to interact, with a virus or viral protein
Resource: http://phipster.org/

Genes (100):
APC APP ARHGEF4 ATM BAG3 CD101 CD244 CD4 CD7 CD8A CD8B CDK2 CHRFAM7A CHRNA7 CREB3L1 CSNK2A1 CTNNB1 CWC27 EP300 ERVK-10 ERVK-19 ERVK-21 ERVK-24 ERVK-6 ERVK-7
ERVK-8 ERVK-9 ESR1 FBP2 FN1 GBP2 GRB2 HAPLN2 HDAC1 HERVK_113 HGS HSPA4 IGSF3 IGSF8 IGSF9 ITGA4 MACF1 MAFG MAG MPZL1 MPZL3 MSN NECTIN2 NKTR NPM1
PIK3R3 PILRB PLS3 PPIA PPIAL4A PPIAL4D PPIB PPIC PPID PPIE PPIF PPIG PPIH PPIL2 PPIL3 PPIL4 PPIL6 PPWD1 PSMD1 RAD23B RANBP2 SCAF8 SCN2B SCN3B SFN
SIRPB2 SNRNP200 SRC STAT1 STAT3 STMN4 SUMO1 SYNCRIP TRBV12-3 TRGV3 TSG101 UBC UBD VARS1 VCAM1 VCP VPREB3 VSTM2B VSTM4 YWHAB YWHAE YWHAG YWHAH YWHAQ YWHAZ

Gene list: Human immunodeficiency virus gag protein (gene: gag)
